e2f8
Homo sapiens, Harmonizome dataset GeneRIF Biological Term Annotations

E2F transcription factor 8. This gene encodes a member of a family of transcription factors which regulate the expression of genes required for progression through the cell cycle. The encoded protein regulates progression from G1 to S phase by ensuring the nucleus divides at the proper time. Multiple alternatively spliced variants, encoding the same protein, have been identified. [provided by RefSeq, Jan 2012] (NCBI Entrez Gene Database, 79733)

Set type: biological term
Association: gene-biological term associations from literature-supported statements describing functions of genes
Measurement: association by literature curation

Genes (3):
E2F1, E2F7, E2F8
